Organism: Rattus norvegicus
Source: Rat Genome Database disease ontology annotations
Evidence codes: ISO sequence orthology; ISS sequence or structural similarity

Genes annotated directly (2):
- Atp1a2 (ATPase Na+/K+ transporting subunit alpha 2): ISO from CTD; ISO from ClinVar PMID:25741868
- Atp1a3 (ATPase Na+/K+ transporting subunit alpha 3): ISO from CTD PMID:22842232; ISO from ClinVar PMID:24033266; ISO PMID:24431296; 1 more

Further genes annotated to more specific terms (1):
- Cacna1a (calcium voltage-gated channel subunit alpha1 A)

Disease: alternating hemiplegia of childhood
A hemiplegia characterized by recurrent episodes of temporary weakness or complete paralysis on one or both sides of the body.
Identifier: DOID:0050635
Synonyms: AHC; alternating hemiplegia; alternating hemiplegia syndrome
Parent terms: is a hemiplegia
Child terms with annotated genes: Alternating Hemiplegia of Childhood 2 (1); Alternating Hemiplegia of Childhood 1 (2)
